Huntington Disease-Like Syndrome
Homo sapiens, DisGeNET, all sources

UMLS: C3711380
Class: Disease or Syndrome

Score 0.1 to 0.3 (1):
PSEN2

Score below 0.1, mostly text-mined (5):
C9orf72, HTT, LY6E, ATXN2, STUB1
